Phenotype: embryonic/larval alary muscle cell
Species: Drosophila melanogaster
Database: FlyBase phenotype annotations (phenotypic class, or the anatomical structure affected)
Description: Muscle cell of a T-shaped muscle that is attached dorsally to the cardiac tube. These muscle extend processes anteriorly and posteriorly along the pericardial cells, with a single process extending ventrally along the segment border to a dorsolateral attachment site on the epidermis. Contractions of the alary muscles control hemolymph inflow and support the cardiac tube.
Identifier: FBbt:00001040
Synonyms: larval alary muscle
Parent terms: is a embryonic/larval heart visceral muscle cell

Genes whose perturbation gives this phenotype (4):
- LanB1 (LanB1): LanB1<S1522> PMID:24935095; LanB1<S0473> PMID:24935095; LanB1<S3773> PMID:24935095; 5 more
- org-1 (optomotor-blind-related-gene-1): org-1<OJ487> PMID:22318630
- tup (tailup): tup<ex4> (embryonic stage) PMID:25209244
- Col4a1 (Collagen type IV alpha 1): Col4a1<S3064> (embryonic stage 17) PMID:24935095; Col4a1<S0791> PMID:24935095; Col4a1<S1348> PMID:24935095; 1 more
